Organism: Macaca mulatta
Source: Gene Ontology annotations
Aspect: molecular function
Evidence codes: IEA electronic annotation

Genes annotated directly (3):
- ABCA4 (ATP binding cassette subfamily A member 4): enables, IEA
- ATP11A (ATPase phospholipid transporting 11A): enables, IEA
- ATP11C (ATPase phospholipid transporting 11C): enables, IEA

GO term: phosphatidylethanolamine flippase activity
Catalysis of the movement of phosphatidylethanolamine from the exoplasmic to the cytosolic leaflet of a membrane, using energy from the hydrolysis of ATP.
Identifier: GO:0090555
Synonyms: phosphatidylethanolamine flippase activity (exoplasmic to cytosolic leaflet)
Parent terms: is a glycerophospholipid flippase activity
